Set: Small Cranium MP:0005352
Species: Mus musculus
Database: Enrichr library MGI Mammalian Phenotype Level 4 2024
Set type: genes associated with a phenotype
Resource: http://www.informatics.jax.org/

Genes (33):
Bmp5, Chuk, Clcn7, Col2a1, Cpap, Ddr2, Dph1, Dym, Evc2, Eya1, Fgfr1, Fgfrl1, Gja1, Gpc6, Gtf2ird1, Hcfc1, Hmga2, Ift80, Lmna, Lrp6, Med31, MIR92A1, Mnt, Otx2, Phex,
Postn, Ptpn11, Slc35a3, Tent5a, Tnfsf11, Trim37, Vax1, Zfhx4
